# Sneezing

Organism: Rattus norvegicus
Source: Rat Genome Database disease ontology annotations
Evidence codes: ISO sequence orthology

The sudden, forceful, involuntary expulsion of air from the NOSE and MOUTH caused by irritation to the MUCOUS MEMBRANES of the upper RESPIRATORY TRACT.

Genes annotated directly (2):
- Trpa1 (transient receptor potential cation channel, subfamily A, member 1): ISO from CTD PMID:27545873
- Trpv1 (transient receptor potential cation channel, subfamily V, member 1): ISO from CTD PMID:27545873

Identifier: DOID:9000133
Synonyms: Sneezings
Parent terms: is a Respiratory Signs and Symptoms
